Organism: Danio rerio
Source: FishEnrichr library GO Biological Process GeneRIF Predicted zscore
Set type: genes predicted for the term from their co-expression with genes already linked to it

Genes (70):
- ackr3b (atypical chemokine receptor 3b)
- acvrl1 (activin A receptor like type 1)
- akt2 (AKT serine/threonine kinase 2)
- aqp1a.1 (aquaporin 1 (Colton blood group) a, tandem duplicate 1)
- aqp8a.1 (aquaporin 8a, tandem duplicate 1)
- arhgap1 (Rho GTPase activating protein 1)
- atp6v0ca (ATPase H+ transporting V0 subunit ca)
- bmp10 (bone morphogenetic protein 10)
- cav1 (caveolin 1)
- cavin1b (caveolae associated protein 1b)
- cdh2 (cadherin 2, type 1, N-cadherin (neuronal))
- cdh5 (cadherin 5)
- chd5 (chromodomain helicase DNA binding protein 5)
- chd8 (chromodomain helicase DNA binding protein 8)
- csnk1da (casein kinase 1, delta a)
- cyp26b1 (cytochrome P450 family 26 subfamily B member 1)
- dtnba (dystrobrevin, beta a)
- dusp6 (dual specificity phosphatase 6)
- eomesa (eomesodermin homolog a)
- ep300a (EP300 lysine acetyltransferase a)
- epas1b (endothelial PAS domain protein 1b)
- fabp7a (fatty acid binding protein 7, brain, a)
- flt4 (fms related receptor tyrosine kinase 4)
- fus (FUS DNA/RNA binding protein)
- gja1b (gap junction protein alpha 1b)
- gna12a (G protein subunit alpha 12a)
- gsk3ba (glycogen synthase kinase 3 beta, genome duplicate a)
- heg1 (heart development protein with EGF like domains 1)
- hey2 (hes related family bHLH transcription factor with YRPW motif 2)
- hspb11 (heat shock protein, alpha-crystallin-related, b11)
- hspb7 (heat shock protein family B (small) member 7)
- id3 (inhibitor of DNA binding 3)
- inppl1a (inositol polyphosphate phosphatase like 1a)
- kcnh6a (potassium voltage-gated channel subfamily H member 6a)
- kdrl (kinase insert domain receptor like)
- klf6a (KLF transcription factor 6a)
- kmt2a (lysine methyltransferase 2A)
- maptb (microtubule-associated protein tau b)
- mcamb (melanoma cell adhesion molecule b)
- mdka (midkine a)
- mmp14b (matrix metallopeptidase 14b (membrane-inserted))
- msrb3 (methionine sulfoxide reductase B3)
- myo18ab (myosin XVIIIA b)
- naca (nascent polypeptide associated complex subunit alpha)
- nme2b.1 (NME/NM23 nucleoside diphosphate kinase 2b, tandem duplicate 1)
- nmu (neuromedin U)
- nppa (natriuretic peptide A)
- nppb (natriuretic peptide B)
- pgk1 (phosphoglycerate kinase 1)
- pmelb (premelanosome protein b)
- ptmab (prothymosin alpha b)
- rab11a (RAB11a, member RAS oncogene family)
- rhoab (ras homolog gene family, member Ab)
- rock2a (rho-associated, coiled-coil containing protein kinase 2a)
- rpl22l1 (ribosomal protein L22-like 1)
- rpl36 (ribosomal protein L36)
- s1pr1 (sphingosine-1-phosphate receptor 1)
- slc4a4a (solute carrier family 4 member 4a)
- smad1 (SMAD family member 1)
- sppl3 (signal peptide peptidase 3)
- tgfb3 (transforming growth factor, beta 3)
- tlr3 (toll-like receptor 3)
- tnnt2a (troponin T type 2a (cardiac))
- tpm4a (tropomyosin 4a)
- tspan36 (tetraspanin 36)
- uqcrb (ubiquinol-cytochrome c reductase binding protein)
- vdac2 (voltage-dependent anion channel 2)
- wnk1b (WNK lysine deficient protein kinase 1b)
- zbtb4 (zinc finger and BTB domain containing 4)
- zeb1b (zinc finger E-box binding homeobox 1b)

Set: positive regulation of peptidyl-serine phosphorylation (GO:0033138)
